GO term: neuronal cell body membrane
Species: Caenorhabditis elegans
Database: Gene Ontology annotations
Description: The plasma membrane of a neuron cell body - excludes the plasma membrane of cell projections such as axons and dendrites.
Identifier: GO:0032809
Synonyms: neuron cell body membrane; neuronal cell soma membrane
Parent terms: is a cell body membrane; part of neuronal cell body
Aspect: cellular component
Evidence codes: IBA biological aspect of ancestor; IC inferred by curator; IDA direct assay

Genes annotated directly (14):
- fer-1 (C2 domain-containing protein;Sperm vesicle fusion protein fer-1): located in, IDA PMID:16735442
- cam-1 (Tyrosine-protein kinase receptor cam-1): located in, IDA PMID:15944127
- shw-3 (BTB domain-containing protein): is active in, IBA
- dmsr-1 (G-protein coupled receptor dmsr-1): located in, IDA PMID:28094002
- seb-3 (G_PROTEIN_RECEP_F2_4 domain-containing protein): located in, IC PMID:22853648
- lag-2 (Protein lag-2): located in, IDA PMID:16672375; IDA PMID:8575327
- mps-1 (MiRP K channel accessory Subunit): located in, IDA PMID:19387491
- dat-1 (Sodium-dependent dopamine transporter): is active in, IBA | located in, IDA PMID:15992384; IDA (part of dopaminergic neuron) PMID:31083672
- egl-36 (Potassium voltage-gated channel protein egl-36): is active in, IBA
- mig-10 (Abnormal cell migration protein 10): located in, IDA PMID:18499456
- shw-1 (BTB domain-containing protein): is active in, IBA
- sup-1 (Protein SUP-1): located in, IDA PMID:23051648
- casy-1 (Calsyntenin C-terminal domain-containing protein;Secreted calsyntenin-1): located in, IDA PMID:18381821
- inx-19 (Innexin-19): located in, IDA PMID:17512411
